Organism: Homo sapiens
Source: Probes & Drugs

Targets (4):
- BIRC3 (baculoviral IAP repeat containing 3): biochemical pActivity 6.54
- BIRC2 (baculoviral IAP repeat containing 2): biochemical pActivity 6.82
- XIAP (X-linked inhibitor of apoptosis): biochemical pActivity 6.58
- BIRC7 (baculoviral IAP repeat containing 7): covalent; biochemical pActivity 7.3

Compound: PD224949
